GO term: BRE1 E3 ubiquitin ligase complex
Species: Gallus gallus
Database: Gene Ontology annotations
Description: A homodimeric protein complex composed of the E3 ubiquitin-protein ligase BRE1. Plays a role in regulating association of RNA polymerase II with active genes.
Identifier: GO:1990352
Synonyms: BRE1 E3 ubiquitin-protein ligase complex; BRE1 oligomer
Parent terms: is a ubiquitin ligase complex
Aspect: cellular component
Evidence codes: IEA electronic annotation

Genes annotated directly (1):
- RNF20 (ring finger protein 20): part of, IEA
